# ABprppaapa

Organism: Caenorhabditis elegans
Source: Alliance of Genome Resources curated wild-type expression

embryonic cell

Genes expressed here (3):
- egl-18 (Putative transcription factor egl-18): (Nematoda Life Stage, in situ reporter) PMID:11532911
- elt-6 (Transcription factor elt-6): (Nematoda Life Stage, in situ reporter) PMID:11532911
- ten-1 (EGF-like domain-containing protein;Teneurin-1;Tox-GHH domain-containing protein): (Nematoda Life Stage, in situ reporter) PMID:15936327

Identifier: WBbt:0006079
Parent terms: is a embryonic cell
